# UGCAUGU

Organism: Homo sapiens
Source: miEAA, miRBase Seed family mature

microRNAs (1):
- hsa-miR-4666b
